# Diffuse panbronchiolitis

Organism: Homo sapiens
Source: Enrichr library Rare Diseases GeneRIF Gene Lists
Set type: genes associated with a disease
Resource: https://www.ncbi.nlm.nih.gov/gene/about-generif

Genes (20):
CXCL8 DEFA1 FOXP3 GC HCG22 HLA-A HLA-B HLA-DRA HLA-DRB1 HLA-DRB3 HLA-DRB4 HLA-DRB5 IVL JUN MBL2 MUC22 MUC5B MUCL3 SFTA2 TGFB1
